# Prdm8 (PR domain containing 8)

Organism: Mus musculus
Source: DoRothEA, low-confidence levels D and E
Confidence scale: A (highest, curated) to E (lowest, predicted from motifs or co-expression)

Confidence E, positive mode of regulation (344):
2510002D24Rik, 6430571L13Rik, Abca6, Abi3bp, Ackr2, Adam33, Adam8, Adamtsl4, Adarb1, Adcy2, Adcy5, Adcyap1r1, Adgra2, Aebp1, Aff3, AI837181, Akt3, Ampd3, Anks1, Antxr2, Anxa6, Ap1s2, Apbb1, Arhgap6, Arhgef17,
Arhgef25, Armc9, Atp8b2, Baiap2l1, Basp1, BC034090, Bcl2, Bhlhe22, Bicc1, Bmp4, Brd3os, Brsk1, Btc, C1s1, C1s2, Cacna1c, Cacna2d3, Cacnb2, Calhm2, Camk1, Camk2g, Cbx7, Ccdc136, Ccdc74a, Ccdc92,
Ccnd2, Cd37, Cd5, Cd81, Cd99l2, Cdh11, Cds2, Celf2, Cfd, Chd3, Chrdl1, Chst14, Cilp, Clip3, Cma1, Cmtm3, Cmtm5, Cnksr2, Cnrip1, Cntn1, Cntn3, Cntnap1, Col14a1, Col16a1, Col5a2,
Col6a1, Col6a2, Col6a3, Colec12, Cox20, Cpq, Crmp1, Ctf1, Ctsg, Ctsk, Cyp8b1, Cys1, Czib, D430019H16Rik, Dapk1, Dbn1, Dchs1, Dclk1, Dcn, Dennd3, Dgkb, Dixdc1, Dkk3, Dnajc18, Dnm1,
Dock11, Dpp6, Drp2, Dtx3, Dync1i1, Dzip1, Ecrg4, Efemp2, Efs, Eid2b, Emp3, Eno2, Epha3, Evc2, Fam229b, Fat4, Fbln1, Fbxl7, Fbxo17, Fermt2, Fgfr1, Fgl2, Fhl1, Fibin, Fkbp10,
Foxf2, Fry, Fxyd1, Fxyd6, Fzd7, Gabbr1, Gabpb1, Gas1, Gdpd5, Gfpt2, Gfra1, Gfra2, Gjc2, Gli2, Glt8d2, Gnao1, Gng7, Gpr162, Gprasp1, Gprasp2, Grid1, Grik5, Gsdme, Gsn, Gucy1b1,
Gypc, Hacd4, Hand2, Hdac4, Hdac9, Hdc, Idnk, Igsf9b, Inpp4a, Irag1, Islr, Itga8, Itgbl1, Itpkb, Jam3, Jhy, Jph2, Kank2, Kbtbd11, Kcnip3, Kcnj12, Kcnk2, Kcnma1, Kctd17, Khdrbs3,
Kif3c, Kit, Kiz, Lamb2, Lhfp, Lims2, Lix1l, Lmod1, Lpar1, Lrp3, Lrrk2, Lrrn4cl, Ltbp3, Ltbp4, Magi2, Mamdc2, Man1a, Map1a, Map3k3, Map6, Map7d3, Marveld1, Mast2, Mfap2, Mmp17,
Mpdz, Mrgprf, Mtcl1, Mxra8, Myo7a, Nacad, Nalcn, Ncam1, Necab1, Negr1, Nlgn2, Nme4, Nova1, Npr2, Nptxr, Nr2f1, Nrp2, Nrxn3, Ntng2, Nxph3, Olfm1, P3h3, Pabpc5, Pak3, Pcdh18,
Pcdh9, Pcdhb18, Pde4dip, Pdgfra, Pdgfrl, Pdzd4, Pdzrn3, Pear1, Pgghg, Pgm5, Phf19, Pik3cd, Pkd1, Pkd2, Pkn1, Plekho1, Plpp7, Plxdc1, Pnma1, Podn, Ppm1m, Ppp1r3f, Prickle2, Prkca, Prkd1,
Prr16, Psd, Psip1, Pstpip1, Ptchd1, Ptges, Ptgfr, Ptn, Ptpre, Qtman, Rab34, Rab3il1, Radil, Rai2, Rasd2, Rbfox3, Rbm38, Reck, Reep1, Reep2, Retreg1, Rgs9, Rnf146, Rnf150, Rras,
Rtl5, Runx1t1, Runx2, Rusc2, Sacs, Scn3b, Scn7a, Scn9a, Sec22c, Sema3a, Serp2, Serping1, Setbp1, Sfmbt2, Sgce, Shox2, Six5, Slc2a10, Slc2a6, Slco2b1, Slit2, Slit3, Smoc2, Smtn, Sod3,
Sox13, Speg, Ssbp2, Ssc5d, Stat5b, Stat6, Sting1, Stum, Sun2, Sybu, Syde1, Syne1, Syt1, Sytl4, Tenm1, Tespa1, Tfpi, Timp2, Tlr5, Tmeff2, Tmem200b, Tmem71, Tnfsf12, Tnrc6c, Tns2,
Tnxb, Tpm1, Tppp, Tpsg1, Traf1, Trpc1, Tshz2, Tshz3, Tspan18, Tspan4, Tub, Usp11, Vipr2, Ypel4, Zeb1, Zfp438, Zfp637, Zfp853, Zfp9
